RPP40 (Homo sapiens): relations recorded in curated interaction databases

RPP40 interacts with AKR7L (BioGRID) [PMID 33961781]; C18orf21 (IntAct/BioGRID) [PMID 28514442, 33961781]; CBX6 (BioGRID) [PMID 33961781]; COPG2 (BioGRID) [PMID 35271311]; DDRGK1 (BioGRID) [PMID 32807901]; DOT1L (BioGRID) [PMID 35850772]; EFTUD2 (BioGRID) [PMID 28515276]; ESR1 (IntAct/BioGRID) [PMID 31527615]; ESR2 (BioGRID) [PMID 29509190]; IFI16 (BioGRID) [PMID 31665637]; IGFBP5 (BioGRID) [PMID 33961781]; ILF3 (BioGRID) [PMID 29395067]; MECP2 (IntAct/BioGRID) [PMID 28514442]; MEOX2 (BioGRID) [PMID 32296183]; MOB3C (BioGRID) [PMID 37536630]; NEPRO (BioGRID) [PMID 26472758, 33961781]; NPM1 (IntAct/BioGRID) [PMID 26186194, 28514442, 33961781, 35271311]; NPM3 (BioGRID) [PMID 33961781]; PDCD11 (BioGRID) [PMID 33961781]; PLEKHA4 (BioGRID) [PMID 31091453]; POP1 (BIND/IntAct/BioGRID/HPRD) [PMID 15096576, 30454648, 35831314]; POP4 (IntAct/BioGRID) [PMID 26186194, 28514442, 30454648, 33961781, 35831314]; POP5 (IntAct/BioGRID) [PMID 30454648, 33961781]; POP7 (IntAct/BioGRID/HPRD) [PMID 9630247, 22939629, 30454648, 33961781]; PTEN (BioGRID) [PMID 31685992].
RPP40 interacts with RACK1 (BioGRID) [PMID 35271311]; RALY (BioGRID) [PMID 35831314]; RARA (BioGRID) [PMID 26186194, 28514442, 33961781, 35271311]; RBM4 (IntAct/BioGRID) [PMID 28514442, 33961781]; RBM4B (IntAct/BioGRID) [PMID 26186194, 28514442, 33961781]; RFC3 (BioGRID) [PMID 22863883]; RIOK1 (BioGRID) [PMID 21081503]; RPL13A (BioGRID) [PMID 33961781]; RPP14 (BIND/IntAct/BioGRID/HPRD) [PMID 15096576, 30454648, 33961781]; RPP21 (BIND/IntAct/BioGRID/HPRD) [PMID 15096576, 28514442, 30454648, 33961781]; RPP25 (IntAct/BioGRID) [PMID 22863883, 26186194, 28514442, 30454648, 33961781, 35831314]; RPP25L (BioGRID) [PMID 33961781]; RPP30 (IntAct/BioGRID/HPRD) [PMID 9630247, 28514442, 30454648, 33961781, 35271311, 35831314]; RPP38 (IntAct/BioGRID/HPRD) [PMID 9630247, 30454648, 35831314]; SLC16A3 (BioGRID) [PMID 22939629]; SNRNP70 (IntAct/BioGRID) [PMID 28514442]; SNRPC (BioGRID) [PMID 33961781]; SSB (BioGRID) [PMID 35271311]; TERF2IP (BioGRID) [PMID 34079125]; TRIM67 (BioGRID) [PMID 36215168]; VTN (IntAct/BioGRID) [PMID 28514442, 33961781]; ZRANB1 (BioGRID) [PMID 35944360].
RPP40 is in a complex with POP1 (IntAct/CORUM) [PMID 14681455, 15096576, 16723659, 30454648, 33571640, 34638646]; POP4 (IntAct/CORUM) [PMID 14681455, 15096576, 16723659, 30454648, 33571640, 34638646]; POP5 (IntAct/CORUM) [PMID 14681455, 15096576, 16723659, 30454648, 33571640, 34638646]; POP7 (IntAct/CORUM) [PMID 14681455, 15096576, 16723659, 30454648, 33571640, 34638646]; RPP14 (IntAct/CORUM) [PMID 14681455, 15096576, 16723659, 30454648, 34638646]; RPP21 (IntAct/CORUM) [PMID 14681455, 15096576, 16723659, 30454648, 34638646]; RPP25 (IntAct/CORUM) [PMID 14681455, 15096576, 16723659, 30454648, 33571640, 34638646]; RPP30 (IntAct/CORUM) [PMID 14681455, 15096576, 16723659, 30454648, 33571640, 34638646]; RPP38 (IntAct/CORUM) [PMID 14681455, 15096576, 16723659, 30454648, 33571640, 34638646].